acetylcholine transmembrane transporter activity
Mus musculus, Gene Ontology annotations

Enables the transfer of acetylcholine from one side of a membrane to the other. Acetylcholine is an acetic acid ester of the organic base choline and functions as a neurotransmitter, released at the synapses of parasympathetic nerves and at neuromuscular junctions.

Identifier: GO:0005277
Parent terms: is a neurotransmitter transmembrane transporter activity; is a acetate ester transmembrane transporter activity
Child terms with annotated genes: acetylcholine:proton antiporter activity (1)
Aspect: molecular function
Evidence codes: IEA electronic annotation; ISO sequence orthology; ISS sequence or structural similarity

Genes annotated directly (4):
- Slc22a4 (solute carrier family 22 (organic cation transporter), member 4): enables, IEA; ISO
- Slc22a1 (solute carrier family 22 (organic cation transporter), member 1): enables, ISS; ISO; IEA
- Slc22a2 (solute carrier family 22 (organic cation transporter), member 2): enables, ISS; ISO; IEA
- Slc18a3 (solute carrier family 18 (vesicular monoamine), member 3): enables, ISO
